Organism: Homo sapiens
Source: TargetScan Human 7.2
Method: predicted from conserved seed matches in 3' UTRs; 8mer sites are usually the strongest, then 7mer-m8 and 7mer-A1

Predicted targets whose best site is 7mer-a1 (291):
SETBP1, EIF4H, ATXN1, SLC7A11, PDPK1, SGMS1, CYP7B1, SETX, GPATCH2L, SOX6, HOXA5, MAL2, JAK2, PLXNA4, CORO2A, LINC02915, DIAPH2, IGSF10, AP1S1, SDHAF3, ATXN7, PDGFA, GMFB, COL4A4, PDE5A,
STX7, FMC1-LUC7L2, IFT74, PRP4K, RASSF8, DLG3, RGS16, ZFYVE26, NDUFB9, JUND, YWHAZ, EBF3, MAPRE2, VTI1A, PACSIN1, SP1, INSR, ARHGEF12, SLC31A1, AKAP1, EPB41L2, HSPH1, MBNL3, ASCL1, INSIG2,
EIF3H, USP1, RMDN3, DESI1, MOB1A, CSRNP2, FOXF1, AHR, ADGRL1, IKZF4, SOX21, HIVEP2, QTMAN, TNPO3, GREB1L, SOX14, YBX1, VPS53, AL117190.3, RTF1, CHSY1, RNF126, RBM48, RPN1, KLF8,
TEAD1, ATG2B, KLF12, TMEM26, UBA2, NUFIP2, NFIA, ELAVL3, KLLN, PLPP3, SGIP1, AP1AR, UBE2E2, LDLRAD4, ABI2, WNT8B, CCDC117, MATR3, ERC1, RS1, TMEM65, ATXN7L1, NAT10, MYO9A, PAX2,
GALNT15, YWHAB, DNAJC16, PALS1, TRPS1, KLHL9, PITPNA, ATP1B1, FLG2, CAST, KIAA1549L, FZD4, SKI, PDE3A, PAX6, CEPT1, GATA6, SOCS4, DACH1, CYB5B, ARHGAP35, CREBZF, SACK1F, DST, GRM5,
TIMM8A, LHX9, KCNE3, CADM1, CCND2, KCNAB3, RNASEH2B, MBNL1, RBPJ, BACH2, BBOF1, PHLDA1, UNC13A, BMPR2, PDE11A, GATAD2A, IGFBP4, NBEA, EIF4G3, CBX2, DIP2C, SENP2, HOXD12, ANGEL2, MAP3K21,
SYP, IKZF3, PPARGC1B, ELAVL2, HOXA3, MSI1, SOX12, ING5, CDK5R1, TNPO1, ZFPM2, CEMIP, PDGFC, AKIRIN1, SERBP1, LRAT, HERPUD1, ZFP36L2, TCF12, B3GAT2, EIF1, SYPL2, MEIS1, RBM47, NOTCH2,
EMC3, EHMT1, PATZ1, CSNK2A1, POU4F1, MSL2, TBC1D9, ZBTB20, VAT1L, MXI1, KLF4, PRKD1, ELK4, INSM1, AGPS, FRRS1, MAP3K1, ABRAXAS2, MED13, ANKHD1, ZFHX4, AP5M1, ATG14, SLC25A12, PDE4D,
ORMDL2, ENSG00000145075, HLCS, OTUD7B, ADAT2, SYTL3, LUC7L2, LMLN, PDK3, AC006372.1, CPPED1, CTBP2, RORB, SCN2B, MLLT1, SLC11A2, SFXN1, LSM12, KLF5, NLK, TCF4, TSC1, YAP1, RBM27, CDIN1,
HNRNPD, MIER3, NCBP3, KLHL3, ZRANB1, SHB, SOCS5, PIP4P2, GRIK2, CASZ1, PLEKHA3, FAM168B, USPL1, SPRY3, LRP5, ACSL3, AC140061.12, GPR39, NR5A2, ENAH, PRDM16, XPR1, PTPN3, CDC37L1, IFT20,
SAR1A, PIAS1, C19orf44, UBE3A, SLC4A4, PURB, LYSMD3, ZNF366, MTCL3, CEP41, QKI, DPY19L3, SRRM3, PIPOX, BNC2, HAS2, SEMA6D, SHANK3, CCDC171, WWC2, NR6A1, SYNJ2BP, SAMTOR, GREM2, GRIN2B,
KCNJ3, AEBP2, UST, RASSF4, OTP, CNIH4, SPAG9, EXT2, FKBP5, LINC03042, CHD7, GOSR1, C3orf38, SLC2A8, TSC22D2, HS3ST3B1

Predicted targets whose best site is 7mer-m8 (2):
BCORL1, RBM24

Predicted targets whose best site is 8mer (11):
- ARL4C (ARF like GTPase 4C)
- RP11-1055B8.7
- NFIX (nuclear factor I X)
- ELAVL4 (ELAV like RNA binding protein 4)
- ISL2 (ISL LIM homeobox 2)
- HNF1B (HNF1 homeobox B)
- ARAP2 (ArfGAP with RhoGAP domain, ankyrin repeat and PH domain 2)
- PTPN4 (protein tyrosine phosphatase non-receptor type 4)
- POU3F1 (POU class 3 homeobox 1)
- SLC16A2 (solute carrier family 16 member 2)
- SHOX2 (SHOX homeobox 2)

microRNA family: miR-375
